GO term: mRNA cleavage factor complex
Species: Caenorhabditis elegans
Database: Gene Ontology annotations
Description: Any macromolecular complex involved in cleavage or polyadenylation of mRNA molecules.
Identifier: GO:0005849
Parent terms: is a nuclear protein-containing complex
Child terms with annotated genes: mRNA cleavage and polyadenylation specificity factor complex (10); mRNA cleavage stimulating factor complex (2)
Aspect: cellular component
Evidence codes: IBA biological aspect of ancestor; IEA electronic annotation

Genes annotated directly (3):
- cfim-1 (Cleavage and polyadenylation specificity factor subunit 5): part of, IEA; IBA
- clpf-1 (Clp1 C-terminal domain-containing protein;Protein clpf-1): part of, IEA
- pcf-11 (CID domain-containing protein;Polyadenylation and cleavage factor homolog 11): part of, IBA

Further genes annotated to more specific terms (12):
- cfim-2 (Cleavage and polyadenylation specificity factor subunit 6;RRM domain-containing protein)
- cpf-1 (Cleavage stimulation factor 50 kDa subunit)
- cpf-2 (RRM domain-containing protein)
- cpsf-1 (Cleavage/polyadenylation specificity factor A subunit C-terminal domain-containing protein;putative cleavage and polyadenylation specificity factor subunit 1)
- cpsf-2 (putative cleavage and polyadenylation specificity factor subunit 2)
- cpsf-3 (Cleavage and polyadenylation specificity factor subunit 3)
- cpsf-4 (Cleavage and polyadenylation specificity factor subunit 4)
- fipp-1 (Pre-mRNA polyadenylation factor Fip1 domain-containing protein)
- pfs-2 (pre-mRNA 3' end processing protein pfs-2)
- ssup-72 (RNA polymerase II subunit A C-terminal domain phosphatase ssup-72)
- suf-1 (Suppressor of forked domain-containing protein)
- symk-1 (DUF3453 domain-containing protein)
